Set: skeletal muscle myosin thick filament assembly (GO:0030241)
Species: Danio rerio
Database: FishEnrichr library GO Biological Process GeneRIF Predicted zscore
Set type: genes predicted for the term from their co-expression with genes already linked to it

Genes (94):
- actc2 (actin, alpha, cardiac muscle 2)
- arxa (aristaless related homeobox a)
- ascl1b (achaete-scute family bHLH transcription factor 1b)
- atp1a2a (ATPase Na+/K+ transporting subunit alpha 2a)
- atp2a1 (ATPase sarcoplasmic/endoplasmic reticulum Ca2+ transporting 1)
- boc (BOC cell adhesion associated, oncogene regulated)
- cap2 (cyclase associated actin cytoskeleton regulatory protein 2)
- cav1 (caveolin 1)
- cav3 (caveolin 3)
- cavin4b (caveolae associated protein 4b)
- cdh2 (cadherin 2, type 1, N-cadherin (neuronal))
- cdon (cell adhesion associated, oncogene regulated)
- chrnd (cholinergic receptor nicotinic delta subunit)
- col11a2 (collagen, type XI, alpha 2)
- col18a1a (collagen type XVIII alpha 1 chain a)
- col1a1b (collagen, type I, alpha 1b)
- col2a1a (collagen, type II, alpha 1a)
- col2a1b (collagen, type II, alpha 1b)
- col4a5 (collagen type IV alpha 5 chain)
- col4a6 (collagen, type IV, alpha 6)
- dbx1b (developing brain homeobox 1b)
- dla (deltaA)
- dld (deltaD)
- dmd (dystrophin)
- dtnba (dystrobrevin, beta a)
- efemp2a (EGF-like fibulin extracellular matrix protein 2a)
- egfl6 (EGF like domain multiple 6)
- epha4a (eph receptor A4a)
- fabp1b.1 (fatty acid binding protein 1b, tandem duplicate 1)
- fbn3 (fibrillin 3)
- fgfr2 (fibroblast growth factor receptor 2)
- fras1 (Fraser extracellular matrix complex subunit 1)
- frem3 (Fras1 related extracellular matrix 3)
- gamt (guanidinoacetate N-methyltransferase)
- gli1 (GLI family zinc finger 1)
- gli2a (GLI family zinc finger 2a)
- hoxb4a (homeobox B4a)
- hoxb8a (homeobox B8a)
- hoxc9a (homeobox C9a)
- hoxd4a (homeobox D4a)
- hsp90aa1.1 (heat shock protein 90 alpha family class A member 1, tandem duplicate 1)
- hspg2 (heparan sulfate proteoglycan 2)
- igf2bp1 (insulin like growth factor 2 mRNA binding protein 1)
- inppl1a (inositol polyphosphate phosphatase like 1a)
- isl2a (ISL LIM homeobox 2a)
- jam3b (junctional adhesion molecule 3b)
- ldb3a (LIM domain binding 3a)
- lrrc39 (leucine rich repeat containing 39)
- macf1a (microtubule actin crosslinking factor 1a)
- mdka (midkine a)
- mef2ca (myocyte enhancer factor 2ca)
- meis1b (Meis homeobox 1 b)
- meis3 (myeloid ecotropic viral integration site 3)
- msrb3 (methionine sulfoxide reductase B3)
- mybpc2b (myosin binding protein Cb)
- myf6 (myogenic factor 6)
- myh10 (myosin, heavy chain 10, non-muscle)
- mylpfa (myosin light chain, phosphorylatable, fast skeletal muscle a)
- myo18aa (myosin XVIIIAa)
- myo18ab (myosin XVIIIA b)
- myo1cb (myosin Ic, paralog b)
- nes (nestin)
- neurog1 (neurogenin 1)
- ngs (notochord granular surface)
- nkx6-1 (NK6 homeobox 1)
- nkx6-2 (NK6 homeobox 2)
- notch3 (notch receptor 3)
- nr2f1a (nuclear receptor subfamily 2, group F, member 1a)
- pdlim7 (PDZ and LIM domain 7)
- plod1a (procollagen-lysine, 2-oxoglutarate 5-dioxygenase 1a)
- ppp2r3a (protein phosphatase 2, regulatory subunit B'', alpha)
- rapsn (receptor-associated protein of the synapse, 43kD)
- rock2a (rho-associated, coiled-coil containing protein kinase 2a)
- rpl22 (ribosomal protein L22)
- rpl5a (ribosomal protein L5a)
- sgca (sarcoglycan, alpha)
- slc6a9 (solute carrier family 6 member 9)
- slit3 (slit homolog 3 (Drosophila))
- smad1 (SMAD family member 1)
- smyd1a (SET and MYND domain containing 1a)
- smyd1b (SET and MYND domain containing 1b)
- smyhc1 (slow myosin heavy chain 1)
- stac3 (SH3 and cysteine rich domain 3)
- tmod4 (tropomodulin 4 (muscle))
- tnnt2c (troponin T2c, cardiac)
- tnnt3a (troponin T type 3a (skeletal, fast))
- tpm4a (tropomyosin 4a)
- trim63a (tripartite motif containing 63a)
- unc45b (unc-45 myosin chaperone B)
- vclb (vinculin b)
- vdac2 (voltage-dependent anion channel 2)
- vgll4b (vestigial-like family member 4b)
- zbtb16a (zinc finger and BTB domain containing 16a)
- zeb1b (zinc finger E-box binding homeobox 1b)
